# regulation of protein localization to cell cortex

Organism: Canis lupus familiaris
Source: Gene Ontology annotations
Aspect: biological process
Evidence codes: IEA electronic annotation

Any process that modulates the frequency, rate or extent of protein localization to cell cortex.

Genes annotated directly (1):
- PLK1 (polo like kinase 1): involved in, IEA

Further genes annotated to more specific terms (5):
- EPB41 (erythrocyte membrane protein band 4.1)
- EPB41L2 (erythrocyte membrane protein band 4.1 like 2)
- GNAI1 (G protein subunit alpha i1)
- NUMA1 (nuclear mitotic apparatus protein 1)
- SAPCD2 (suppressor APC domain containing 2)

Identifier: GO:1904776
Synonyms: regulation of protein localisation to cell cortex
Parent terms: is a regulation of protein localization to cell periphery
Regulates: regulates protein localization to cell cortex
Child terms with annotated genes: negative regulation of protein localization to cell cortex (1); positive regulation of protein localization to cell cortex (4)
